long QT syndrome 15
Mus musculus, Alliance of Genome Resources disease annotations

A long QT syndrome that has material basis in dominant inheritance of mutation in the CALM2 gene on chromosome 2p21.

Identifier: DOID:0110656
Synonyms: LQT15
Parent terms: is a autosomal dominant disease; is a long QT syndrome
Evidence codes: IEA electronic annotation

Associated genes (1):
- Calm2 (calmodulin 2): implicated via orthology, IEA based on CALM2 (Hsa)
